# PMC7668614-pone.0242384.s075.xlsx-S18-LN-231-to-1oT-231 Up DN-Gene Symbol 1

Organism: Homo sapiens
Source: Enrichr library Rummagene signatures
Set type: gene sets mined from supplementary tables of open-access papers
Resource: https://rummagene.com/

Labelled up (1585):
TM9SF4, PITRM1, SLC25A12, P4HB, SPHK1, DOP1A, ACOT2, SHTN1, CIRSR, LACTB, AKT1S1, MGME1, IGF2, STBD1, ATP6V1C1, OAT, S100A6, MAGT1, MAT1A, NHERF2, HPS3, CSNK1D, PIGG, ARPP19, GGTLC1,
BAIAP2, AKAP9, DNAAF5, PFKP, SLC20A1, MYORG, ARMC10, WDR83, SLC35E3, SEC22B, SUOX, LPCAT1, DOCK11, PTRH2, ANKZF1, TMEM259, SEC31A, TRIM2, ALKBH4, ABHD15, GSTM3, RANBP2, STX7, TRUB1, RAPGEF2,
ABR, SERPINE2, HEXA, MPDU1, HTRA1, GNPNAT1, ALB, NQO2, CLOCK, SF1, IGFBP4, PNPLA8, LGALS8, DVL2, USP15, SEC23A, PGPEP1, C1GALT1C1, DECR1, PLCD3, WDR18, CMIP, APBA3, MSRB2, SHROOM2,
MAP1B, TSC22D1, PGAM4, TMEM201, WASHC4, GMPPA, PI4K2A, NARS1, SLK, SLC30A7, YIF1B, ATP2C1, PCYT1A, LTBP1, IL18, MID1IP1, CTAGE1, IRGQ, MAGEA11, MOSPD2, CSGALNACT2, IMPDH1, LAMP2, DAAM1, FOXD3,
NDUFS8, PLD3, HABP4, ECM1, WASHC3, MAP3K2, SNX3, AP1AR, PLEKHA4, SWAP70, TCIRG1, WDR54, GM2A, SPATS2L, NDUFAF3, RAB14, AFP, TM4SF4, FAM219A, SLC33A1, STK11IP, PFKFB2, ATP1B1, ESYT2, SLC9A7,
CLCN7, BBC3, SH2B1, PLA2G4A, CDIPT, USO1, LTBR, NUDT9, GNAI2, POFUT4, ADPGK, COG5, KDELR1, SCAMP4, RNF14, DCPH1, TEPSIN, LZTR1, OSBPL10, C4B, PPOX, ANO6, EPHX1, GLRX, DBI,
RALBP1, RDH13, GALM, SIAE, MAGEA2B, KDM5A, CCDC22, MICU2, RNF146, CCDC93, SLC2A3, SELENOK, UBE2D1, COL6A1, AKR1B1, DOCK9, HMGN3, L2HGDH, FABP5, ATP5F1A, KRT81, ANXA7, ECE1, SLC17A5, SEC24D,
AP1G2, SELENOS, SH3BGRL, CHST11, MYO18A, NDRG1, LRRC63, NDOR1, PLEKHF2, NSL1, EPHA2, PFKFB4, LPIN1, SFT2D2, SOD2, ETFDH, TRMT1L, SHFL, NPTN, DBF4, NISCH, TPD52L1, RAB3D, MAGED1, NOAZFP,
GNPTAB, TXNRD1, SLC4A2, SEC24C, LSS, TALDO1, MAP2K4, UNCX, NT5C2, DDX60, MIMS2, PDE6D, AP3D1, LSAMP, CMAS, MYDGF, LIMD1, MYOF, IRAK2, KIF2B, AMBRA1, PTPRK, B2M, GGTLC3, MKNK1,
SLC12A9, AZI2, WASHC2A, ZYX, CIP2A, GDPGP1, AKR7L, PJA2, RHBDD2, ARMC1, PTPRM, TNFAIP2, PIR, TMEM164, CGAS, PIP5K1C, EVI2B, NAXE, OASL, UBQLN1, PKM, HAPLN1, MARS2, SPNS1, PAK1,
ETHE1, NAT1, TRIM16L, CDCP1, HGF, RWDD1, TMEM179B, CTPS2, TMEM171, TPRG1L, MKRN1, PARP9, RNF185, DNM1L, BORCS6, CDC50A, ATP6V1A, KIAA1217, PLPP3, CDR2L, RRBP1, ARRDC1, PYHIN1, KIF1B, SQLE,
PTEN, APOE, ECHDC1, KRAS, PTPRJ, TANK, TMEM38B, TPD52, MVD, PSMB4, CDS2, MVP, MBP, TESK2, MAPT, ACP5, SPAG9, DTWD2, FKBP9, SYP, CD151, TMEM135, ICMT, VKORC1L1, P4HA1,
RNF213, SERPINE1, STAMBPL1, ITIH4, TF, PPL, CPS1, ITGA2, REEP4, GSTCD, STX4, ATP2B1, OS9, ABCF3, F2RL1, GLB1, UBE2L6, CARMIL1, WASHC2C, ZFX, GPT2, IQSEC2, PRKD2, STT3B, EPHB4,
THOP1, SERINC3, MTDH, PRPSAP2, PLEKHF1, ANXA4, PGM1, GHITM, TSC1, AHCYL2, BTN2A2, B3GALT6, SH2D4A, TBL2, KRT77, TMSB4X, HS1BP3, TBC1D8B, PHYH, AKR7A2, DYM, MIA3, HSBP1, SERINC1, DDX12P,
HSPA5, LAMTOR5, APLP2, COL13A1, FAM114A1, RCC1L, CTAGE15, SND1, MROH1, ACADS, PHAF1, MLKL, MKRN4P, KLHDC4, OTUD6B, CRTAP, SLC30A5, VSIR, STAT6, PEX13, STAT2, OPLAH, C1GALT1, OSTC, SEC23IP,
TAX1BP1, LAMTOR3, SLC6A8, NYAP1, KIAA1671, RAB6A, SRC, ECHS1, TRMT112, WIPI1, SLC23A2, RAB18, LRWD1, IDS, TMEM9, GSR, APOL2, UNC119, R3HCC1L, FLNB, LGALS3BP, SLC43A1, CPNE8, HEBP2, XAF1,
UROS, GLT8D1, MBNL2, SPACDR, MPZL1, GOPC, ATG2A, ZSWIM8, DIAPH2, ING2, TGFA, TMEM33, SEC24B, SMPDL3A, BACE2, MUL1, NADSYN1, SORBS2, GALNT7, THEMIS2, CLCN6, ZNF800, SLC25A4, SPTBN1, CBLB,
ZNF511, SBDS, DDX11L8, AMT, OGFR, MOV10, AJUBA, CAAP1, MED12L, BCKDK, PLOD1, PODXL2, TBC1D8, DCT, SLC38A2, OSMR, POFUT2, SHROOM4, LAMB3, RALGAPB, WNT16, WDSUB1, NCOA4, PXK, HUWE1,
SLC6A6, UBE2Q1, MAP2K2, AGFG2, XPO4, PLD1, NCKAP1, LRP1, POLR2H, TRMT61A, TMEM184C, RNF31, KIAA2013, BAG3, CD276, NECAP1, MMP14, SRI, EPN2, ACSL3, MAVS, KIFBP, TAOK2, MAGEA9B, LDHA,
IMPA1, SAMD9L, IL17RA, TIGAR, APP, G6PD, PLAT, FUCA2, HIP1, FHIT, SLC39A10, ATAD3B, ARFGEF3, MINDY1, TBK1, SH3D19, CTAGE9, MAP3K1, VDAC2, SH3BP5, TRIM16, DFFA, SOX13, TXNDC17, DERL1,
CXCL16, KRT19, SNX27, ATP5ME, IFRD1, KRT7, ISG20, ACTC1, UNC93B1, FKBP10, SH3RF1, LENG9, M6PR, FNTB, DERL2, MID1, SERPINB6, PLG, TPST1, DDX11, YRDC, TMEM9B, PARP4, LPIN2, EIF4EBP2,
COPG1, SCAND1, OGFRL1, PLEKHA3, VKORC1, MTCH2, TXLNG, CD63, UPF2, CALCOCO2, NAT2, TOM1, ATP5F1EP2, BLVRB, PHKB, INTS2, SERINC5, BSDC1, PRDX5, RSU1, RTN4IP1, MFGE8, BRAF, C3, GATB,
QRSL1, B4GALT5, RAB3GAP2, ZDHHC3, DHRS7, ATP6V1H, MIA2, CHCHD4, COPB2, SLC2A14, JPT1, GTF3C1, ATP5F1B, PCYT2, GALNT10, SEC14L2, RDH11, STK32C, ORC2, DNAJC21, RUFY3, COL19A1, BOLA2, ZC3HAV1, MAPKAPK3,
PGD, IRF9, ECE2, TVP23B, CDKN2A, PDP1, DBT, XPOT, TIMMDC1, USP54, PIP4K2A, DNAJC10, ABCC1, MAP4K4, CHM, BLOC1S3, PLEKHM2, HERPUD1, SECISBP2L, HEATR5A, CDK5, SMG5, TMED9, ZKSCAN1, ACADSB,
RAET1E, NDUFB3, DNAJB2, CAST, C2CD5, IBTK, APOB, ARHGAP32, GRIPAP1, ERBB2, NDRG3, OAS2, MAGEA6, HTATIP2, CYB5R4, ACAA1, REEP3, ZBTB4, RIGI, AKAP17BP, PHYHD1, F13A1, GPX4, AKR1C1, SHARPIN,
PCK2, CGREF1, SERPIND1, IDH1, LGALS3, EPB41, CKAP4, NDFIP2, TANGO6, BASP1, IGF2R, PPIC, SEC11A, CCDC186, TRIM21, MGRN1, DUS2, BAIAP2L1, COPA, BROX, SLC35F6, CASP6, SARAF, B3GNT7, FTH1,
AKR7A3, TXNDC15, AHNAK2, LSG1, GLS, VTN, ANKIB1, MET, CSF2RA, PRORP, GALNT2, ATP6V0A1, OXSM, PAG1, ARL6, ZFYVE1, INPP1, FLCN, ITIH3, PGM3, ATG7, AKAP17A, WDR45, RAB3A, CPQ,
ME1, PARP10, COX18, NCK2, MINPP1, XPNPEP1, OSTM1, GC, LDLR, NECAP2, HCCS, IFI35, SCP2, VAMP7, MAGEA1, CAPZA2, ARHGEF11, CPT1A, ACSL1, ARF5, ASNS, ALDH1L2, SCARB2, DENND4C, GPD2,
FECH, ASNSD1, TK2, ST3GAL5, MT-ATP6, EEF2, MSMO1, PBXIP1, SHC1, GPC1, SGPP1, STXBP1, STUB1, COG6, SNTB1, EXOC5, UFM1, TMEM181, FDXR, FDFT1, RALGAPA2, PAPSS1, NOS1AP, FITM2, CFAP100,
AGL, CUX1, SNX33, ERO1A, DOLPP1, PLCG2, PLIN3, COMT, PYM1, ALAS1, METTL2B, CPD, DNAJC14, CORO1A, UFL1, ATP5F1E, PDXDC1, RALB, UAP1L1, MAGEA3, SIRT5, FAM174A, CYCS, DAD1, JTB,
YIPF5, BAG2, EXD2, PDLIM1, FAM120C, MAGI1, EPS8, RBM45, AFAP1L2, PARP14, PPHLN1, MVK, RETREG3, DHRS4L1, SCFD1, DCTN3, RERE, SLC39A8, PLEC, SLC5A4, APOL1, GDE1, CTSH, PARP8, RAB5A,
ARID1B, FMN1, MAGEA12, CDK5RAP3, TMEM134, HMGA2, KRT18, LCP1, FAHD1, ASXL2, TM9SF2, TM7SF3, RPUSD3, STXBP3, BSG, VGF, MELTF, MAGEA2, TACC2, ST6GAL1, PHKA1, GNS, NAGPA, HS6ST1, ITIH2,
ALAD, ACBD3, IFIT3, TNPO3, CCDC28A, AGPS, PLIN2, HSPD1, P2RX7, RECQL, GGT1, GOLM1, SGMS2, BPNT1, KIF21A, PDLIM4, PPM1A, CYB5R1, AK1, ATAD3A, CHD1L, HIF1AN, AK4P3, ELL2, OPTN,
DUSP3, PIK3CB, TBC1D2B, RAET1G, SEL1L, CAMK2B, RIN1, CHMP1A, EIF1, GRAMD1A, SPINT2, ABHD17B, CSDE1, ME2, GNPDA1, WARS1, CCS, DAAM2, TMF1, LGMN, GEMIN7, SLC16A3, HINT3, HEBP1, LITAF,
CYBA, COL4A2, HIKESHI, ATP6V1G1, FSCN1, CASP8, PPP2R5B, MCOLN1, AP4B1, CDC34, RUFY2, VPS53, FDPS, HK1, TCAF2, TMED2, RABGGTA, NFRKB, CYBC1, ARL3, GAB1, FGD4, GGTLC2, TMEM53, ERF,
L3HYPDH, GNPTG, MANF, TOLLIP, FAM234B, COL5A1, LMNA, MAGEA10, APH1A, GPR107, RRAGC, ABHD6, GFUS, EBAG9, ACSS3, DNAJC3, PDE12, SLC15A4, ABHD16A, HEXB, MAPRE3, PGM2L1, ITM2C, ANXA11, TOR1AIP1,
CTSD, KYNU, SRPX, BCAR1, IL1RAP, NMNAT1, EXOG, POR, P3H1, OSBP, DNAJC1, PLP2, TMEM161B, TMED7, MECP2, SRP54, TST, GPAT4, TGM2, WBP2, LAMP1, CROT, SPATA20, ASL, WNK1,
PREP, UXS1, PECR, KYAT1, ENPP1, MAOA, SEPTIN4, ALDOA, HTT, METTL2A, UGGT1, KNG1, HERC6, UPP1, CD55, IFIT2, ANK2, PSME1, TMEM167A, BPGM, FAH, UBA7, TCAF2C, FAM177A1, CALCOCO1,
BOLA2B, LPXN, MARCKSL1, GFPT2, MFSD6, PTPRA, TNFRSF19, CRACR2A, CHMP5, CLUH, DYNLRB2, S100A10, FKBP4, ACOT1, NXN, SRXN1, LTF, PPIP5K1, CPM, METTL8, TRIM65, ST7, LRPAP1, VPS35, TVP23C,
GYG1, CYSTM1, DCTN5, DPH1, CHURC1-FNTB, DHRS4, TSPAN8, PSAT1, KIF13B, MDH2, CTAGE4, RBKS, ERMP1, AKR1A1, TFE3, TAP1, GORAB, FGB, ATP5F1C, SNX6, ATP5F1D, TSPAN6, TEX264, ACBD5, COPRS,
PNKD, HSPB1, HSPB8, TMCO1, GALNT3, BLTP1, SVIL, LONP1, SLC25A13, PXDN, GYS1, RCN1, PMPCB, EIF4G3, CHMP4B, PSMB10, SLC3A2, CEP55, SDCBP, GULP1, SLC67A1, A1BG, RRAGA, LYSMD3, VPS35L,
GSTO1, VAC14, HSDL1, JAK1, LYPLAL1, GXYLT1, PRKAG1, NIBAN1, XPO6, CA13, BIN1, PDK1, HMGCS1, GPNMB, ATP5IF1, MAP4, QSOX1, FBLN1, IFIH1, CPA4, WDFY1, NFE2, DMXL2, GMFB, RBM3,
LARS2, MFSD1, SCARB1, OAS1, CADPS2, ATAD3C, LMBRD1, SMCR8, CAPZB, DDI2, HYI, UBQLN2, IDE, LMBR1, URM1, GTF3C3, FHOD3, CAPG, EFNB1, B4GALT1, PLTP, RXYLT1, FKRP, SCAMP1, TSPAN31,
ALDH2, ABCB8, TIMM10, SKIC3, GHDC, SLC19A1, SNX9, PDXDC2P, FZD8, VPS50, IGFBP5, VAT1, ARRB2, ITGB4, NCK1, ATP7A, ATP5MC2, PKIG, TAF4, PEX3, UBN2, PGK2, LAMB1, MGST3, ENO1,
NPC1, ANKRD52, S100A4, SYNJ2, PNPO, BTN2A1, PDE4D, PCDH1, RAB7A, TVP23C-CDRT4, ACAA2, RRAS, UBE2H, IFFO2, USP6NL, FRMD8, PLEKHB2, RETREG2, AMOTL1, CREB3L2, FKBP14, ITPR1, FLAD1, PIP4K2B, RALGAPA1,
CDA, CD82, C4A, UGDH, LRMDA, NRBF2, B4GALT7, ANKFY1, STRN3, CEP41, MON1B, KIF3A, ATP6V1E1, ABLIM1, FZD6, KANK1, SDF2L1, ETFA, TMEM43, VPS41, PPFIA3, ARMC9, ABHD10, ENO2, NRP2,
NUCB2, TM9SF1, SCD, THUMPD3, FADS2, LMCD1, TCAF1, ANKRD44, GALK2, DSTN, STOM, PITPNA, PLP1, LRRFIP1, VPS33A, GGT3P, ADO, PCDHGC3, A2M, LIMS1, PIP4P1, PIP4K2C, KSR1, CRAT, SQOR,
FRMD8P1, PPT2, ODR4, RRAGD, PDIA4, ISG15, OCIAD1, P2RX4, CST3, STRIP2, GSN, ANXA5, GSTK1, SP110, SLC2A1, EIF4H, AK4, MFF, BST2, ATP5PO, SNX11, TBC1D2, CHKA, GMPPB, SPG21,
TIMP1, TXNIP, TPP1, EDEM3, PLXNA1, NSDHL, MNDA, ARHGAP27, ARL6IP5, ALG5, PSAP, SIRT2, KIDINS220, CARS2, SLC25A1, HSD17B11, OFD1, TWF1, BCAP29, HSD17B10, PARP12, GALNT5, P4HA2, FMNL2, PYGL,
PGGT1B, ARHGAP5, NIF3L1, DNASE2, ACSS2, GBP1, DAG1, PHGDH, IP6K1, WDR19, CNNM4, TPBG, FAM120B, PDCD6IP, GCC2, CTSB, NAPA, NGLY1, NMI, SEC23B, MAGEA4, CLDND1, ZNF668, SLC26A2, G6PC3,
SERPINC1, TNIK, MANBA, ERAP1, VLDLR, TMEM120A, WFS1, NME7, SEPTIN6, LSM11, KAT2B, DGLUCY, SYNPO, LNPK, NCSTN, DLX1, SLC35C1, BCL2L13, PPA2, SYPL1, GAA, CPOX, GNA11, ITGA5, SLC39A14,
ARL8B, ELOVL5, MYADM, ADH5, AMDHD2, DNAJC16, UQCR10, SLC11A2, GCLM, SDC2, NBEAL2, UBL7, SLC26A6, SHISA2, PON2, LAMC2, XYLB, APPL1, HSPA4L, IFT27, CYP51A1, MIPEP, RAB21, ABCB6, GAPDH,
TMEM87B, PRNP, VPS26A, TMEM106B, BRD9, BNIP3, TUBB2A, PUDP, MLPH, SPG11, GRB10, RAP1GDS1, TMED8, KIAA0319L, VHL, RTCA, INPP5F, GCLC, HSPE1, SQSTM1, MADD, TKT, RAB5C, AGTRAP, ATP2B4,
MMUT, GTPBP6, SLC7A11, CASP7, ALDH3A2, MAGEA8, DHRS4L2, MOSPD1, SSH1, RAET1L, RNASET2, ABCC5, NDRG2, STAM2, CLIP2, IGFBP7, CLEC3B, REEP5, KIF3B, GSTT1, IFT88, RAD50, NBR1, ABHD17C, RNF149,
ITPRIPL2, SYAP1, COPS3, DHX32, CTAGE6, CFAP46, SPRY4, FOCAD, NFKBIE, PRXL2A, THEM6, NOLC1, CACTIN, TRAPPC13, ATRN, PHKA2, S100A11, TSPAN13, CYRIB, NEMF, PODXL, GBA1, GGT2P, TAB3, RAB9A,
DHCR7, AHSG, GBP3, CAND1, PGK1, TRMT11, LIMK1, TIMM17B, CTH, PTPRE, GLMP, PGAM1, AIFM2, PPCS, S100B, VIM, MTR, GNE, GEMIN8, LAMC1, TLK1, GBP2, ENDOG, CHP1, RIN3,
TSPAN3, KTN1, UBE2F, EDRF1, ST3GAL6, DIP2C, RHBDF1, FASTKD2, TMEM59, RHEB, TRAPPC11, TARS2, CCPG1, AACS, CLCN5, PARS2, LRP10, IKBKG, BOLA1, SLC25A5, VPS16, DPP9, WIPF2, PYGB, LRCH4,
KIF16B, SH3GLB2, HADH, F11R, SLC30A1, ESYT1, DNMT3A, DNAJB12, HIP1R, SLC2A13, TUBB3, PRSS23, NBDY, HMGCL, TRIM47, NFX1, ADAM8, EPHB2, HMGB3, NCOA7, GABARAPL3, STRBP, KRT80, GLRX3, C4B_2,
ALG13, SDR39U1, TPI1, LDAF1, CERS5, FCHSD1, RNF167, ACVR1, TPCN1, FYCO1, CADM1, VCL, CHMP2B, N4BP2, LYST, TMED7-TICAM2, DENND5A, TSFM, ABLIM3, VPS33B, ITGA9, SLC38A1, BAIAP2L2, SERPINB1, FRMD4A,
CLIC6, PPFIBP1, ALKBH6, NT5DC1, PLPP2, DCAF11, ALDH6A1, MAGEA9, PEPD, DND1, RAPGEF1, SS18L1, STIM1, IGF2BP1, SURF1, AKR1C3, CTAGE8, TNIP1, FBXO9, BTN2A3P, JAG1, FABP5P3, BRD7, MMAB, THBD,
CROCC, GOLGA3, CHMP4BP1, MAGED2, GPR180, NCKIPSD, CALU, TFPI, PLEKHA5, EIF2AK3, MGAT2, RP2, HSPA1B, PPP1R37, RIPK2, CRYZ, CLN3, CEBPB, MTHFR, ERO1B, LYZ, OTUD5, AKR1C4, FNDC3A, PTGR1,
YIPF6, FNTA, NARS2, RBCK1, GABARAPL1, ITIH1, GRN, TIMP2, WASL, NEU1, ACSL5, NPC2, PC, CHUK, VPS37A, CTTN, LCP2, TMEM51, ACBD6, SLC25A46, PMPCA, VPS18, TMEM115, MICAL1, ECI1,
PPFIA1, TEP1, HSD17B12, CNPY2, KIAA0513, RPUSD2, MICAL2, DTX3L, MOSPD3, PDF, FZD1, TRIM56, TMEM41B, AKR1C2, CLTA, VANGL1, RAB6D, LMBRD2, MARCKS, LIPA, GOLGA5, RAB6C, CTSA, CFL2, LDLRAP1,
ANKH, MAN2A1, UBXN4, NEMP1, BRI3BP, SAMHD1, ASAH1, CHPF2, TRIM38, RASSF8

Study: PMC7668614
